TAO kinase family (TAOK)
Homo sapiens, HGNC gene groups

TAO kinases were identified while searching for a mammalian ortholog of STE20, a serine/threonine kinase that acts upstream of MAP kinases in the MAPK cascade of the yeast pheromone response pathway. TAOKs are involved in various cellular signaling pathways including the p38/MAPK14 stress-activated MAPK cascade, the JNK/SAPK cascade, and the Salvador–Warts–Hippo cascade. In addition, TAOKs are found to interact with other cellular proteins both dependent and independent of their kinase activity. Through these interactions, TAOKs regulate the DNA damage responses, cytoskeleton stability, apoptosis, and other physiological and pathophysiological responses. References: PMID:33050415.

Identifier: HGNC group 3700
Parent terms: subgroup of Germinal centre like kinase family

Members (3):
- TAOK1 (TAO kinase 1)
- TAOK2 (TAO kinase 2)
- TAOK3 (TAO kinase 3)
